Organism: Schizosaccharomyces pombe
Source: Gene Ontology annotations
Aspect: biological process
Evidence codes: IBA biological aspect of ancestor; IC inferred by curator; IEA electronic annotation

Genes annotated directly (2):
- fol3 (folylpolyglutamate synthase): involved in, IC; IEA
- met7 (folylpolyglutamate synthase Met7): involved in, IBA; IEA

GO term: tetrahydrofolylpolyglutamate biosynthetic process
The chemical reactions and pathways resulting in the formation of tetrahydrofolylpolyglutamate, a folate derivative comprising tetrahydrofolate attached to a chain of glutamate residues.
Identifier: GO:0046901
Synonyms: tetrahydrofolate polyglutamylation; tetrahydrofolyl-[Glu](n) biosynthesis; tetrahydrofolyl-[Glu](n) biosynthetic process; tetrahydrofolylpolyglutamate anabolism; tetrahydrofolylpolyglutamate biosynthesis; tetrahydrofolylpolyglutamate formation
Parent terms: is a folic acid-containing compound biosynthetic process; is a tetrahydrofolylpolyglutamate metabolic process
